Organism: Mus musculus
Source: Gene Ontology annotations
Aspect: biological process
Evidence codes: IEA electronic annotation

Genes annotated directly (1):
- Cat (catalase): involved in, IEA

Further genes annotated to more specific terms (6):
Cyp1a1, F7, Mmp14, Oxt, Ugt3a1, Ugt3a2

GO term: response to phenylpropanoid
Any process that results in a change in state or activity of a cell or organism (in terms of movement, secretion, enzyme production, gene expression, etc.) as the result of a phenylpropanoid stimulus. The process begins with detection of the stimulus and ends with a change in state or activity or the cell or organism. A phenylpropanoid is any of secondary metabolites with structures based on a phenylpropane skeleton. The class includes phenylpropanoid esters, flavonoids, anthocyanins, coumarins and many small phenolic molecules. Phenylpropanoids are also precursors of lignin.
Identifier: GO:0080184
Parent terms: is a response to chemical
Child terms with annotated genes: response to hydroxyisoflavone (6); cellular response to phenylpropanoid (3)
